Organism: Mus musculus
Source: miEAA, GO Annotations indirect mature

microRNAs (21):
- mmu-miR-1195
- mmu-miR-1199-5p
- mmu-miR-149-5p
- mmu-miR-19b-3p
- mmu-miR-298-5p
- mmu-miR-3089-5p
- mmu-miR-30e-5p
- mmu-miR-324-3p
- mmu-miR-329-3p
- mmu-miR-342-3p
- mmu-miR-3473c
- mmu-miR-362-3p
- mmu-miR-363-5p
- mmu-miR-377-3p
- mmu-miR-425-5p
- mmu-miR-694
- mmu-miR-706
- mmu-miR-707
- mmu-miR-709
- mmu-miR-7b-5p
- mmu-miR-876-5p

microRNA set: isoleucine transport (GO:0015818)
